PMC6379092-elife-39598-supp2.xlsx-KLF2 Target genes-Fe-S Clusters KLF2
Homo sapiens, Enrichr library Rummagene transcription factors

Study: PMC6379092
Set type: gene sets mined from supplementary tables of open-access papers
Resource: https://rummagene.com/

Genes (10):
ABAT, ACO1, ACO2, BOLA1, HMOX2, HSCB, IBA57, NFU1, NUBPL, SFXN5
